YK-2168
Homo sapiens, Probes & Drugs

Targets (5):
- CDK2 (cyclin dependent kinase 2): biochemical pActivity 6.57
- CDK9 (cyclin dependent kinase 9): biochemical pActivity 8.23
- CYP2C19 (cytochrome P450 family 2 subfamily C member 19): biochemical pActivity 4.02
- CYP1A2 (cytochrome P450 family 1 subfamily A member 2): biochemical pActivity 4.35
- CDK1 (cyclin dependent kinase 1): biochemical pActivity 6.37
